# EPAS1 (endothelial PAS domain protein 1)

Organism: Homo sapiens
Source: TransmiR v3, literature

Activated microRNAs (16):
- hsa-mir-29b-2: PMID 23467423
- hsa-mir-181c: feedback loop; PMID 17194750
- hsa-mir-24-2: PMID 24517586
- hsa-mir-455: 786-0;A498, ChIP; PMID 33463050
- hsa-mir-302: PMID 21712410
- hsa-mir-30b: feedback loop; PMID 24517586
- hsa-mir-191: L-02, Luciferase reporter assay; PMID 29277653, 25867965
- hsa-mir-27a: feedback loop; PMID 24517586
- hsa-mir-23a: feedback loop; PMID 24517586
- hsa-mir-210: PMID 24517586, 24951777
- hsa-mir-26: PMID 17194750
- hsa-mir-30d: feedback loop; PMID 24517586
- hsa-mir-146a: 786-O, ChIP; PMID 30184528, 26045293
- hsa-mir-301a: BxPC-3, Luciferase reporter assay; PMID 32476798
- hsa-mir-24: PMID 17194750
- hsa-mir-29c: PMID 23467423
